porphyria cutanea tarda
Xenopus tropicalis, Alliance of Genome Resources disease annotations

An acute porphyria characterized by painful, blistering skin lesions that develop on sun-exposed skin.

Identifier: DOID:3132
Synonyms: PCT; UROD-RELATED DISORDER; UROPORPHYRINOGEN DECARBOXYLASE DEFICIENCY
Parent terms: is a acute porphyria; is a Hepatic Porphyrias
Evidence codes: IEA electronic annotation

Associated genes (30):
- mhc1-uba13.4 (major histocompatibility complex, class 1, UB alpha chain, subfamily 13, member 4): implicated via orthology, IEA based on HFE (Hsa)
- mhc1-uca (major histocompatibility complex, class 1, UC alpha chain): implicated via orthology, IEA based on HFE (Hsa)
- mhc1-uba13 (major histocompatibility complex, class 1, UB alpha chain, subfamily 13, member 1): implicated via orthology, IEA based on HFE (Hsa)
- mhc1-uba7.4 (major histocompatibility complex, class 1, UB alpha chain, subfamily 7, member 4): implicated via orthology, IEA based on HFE (Hsa)
- mhc1-uda (major histocompatibility complex, class 1, UD alpha chain): implicated via orthology, IEA based on HFE (Hsa)
- mhc1-uaa (major histocompatibility complex, class I, UA alpha chain): implicated via orthology, IEA based on HFE (Hsa)
- mhc1-uba6 (major histocompatibility complex, class 1, UB alpha chain, subfamily 6, member 1): implicated via orthology, IEA based on HFE (Hsa)
- mhc1-uba7.6 (major histocompatibility complex, class 1, UB alpha chain, subfamily 7, member 6): implicated via orthology, IEA based on HFE (Hsa)
- mhc1-uba13.3 (major histocompatibility complex, class 1, UB alpha chain, subfamily 13, member 3): implicated via orthology, IEA based on HFE (Hsa)
- LOC100490728 (major histocompatibility complex class I-related gene protein-like): implicated via orthology, IEA based on HFE (Hsa)
- mhc1-uba7.3 (major histocompatibility complex, class 1, UB alpha chain, subfamily 7, member 3): implicated via orthology, IEA based on HFE (Hsa)
- urod (uroporphyrinogen decarboxylase): marker via orthology, IEA based on UROD (Hsa), Urod (Rno) | implicated via orthology, IEA based on HEM12 (Sce), UROD (Hsa)
- mhc1-uba13.2 (major histocompatibility complex, class 1, UB alpha chain, subfamily 13, member 2): implicated via orthology, IEA based on HFE (Hsa)
- mhc1-uba5 (major histocompatibility complex, class 1, UB alpha chain, subfamily 5): implicated via orthology, IEA based on HFE (Hsa)
- mhc1-uba4 (major histocompatibility complex, class 1, UB alpha chain, subfamily 4): implicated via orthology, IEA based on HFE (Hsa)
- mhc1-uba7.5 (major histocompatibility complex, class 1, UB alpha chain, subfamily 7, member 5): implicated via orthology, IEA based on HFE (Hsa)
- mhc1-uba12 (major histocompatibility complex, class 1, UB alpha chain, subfamily 12): implicated via orthology, IEA based on HFE (Hsa)
- mhc1-uba15 (major histocompatibility complex, class 1, UB alpha chain, subfamily 15): implicated via orthology, IEA based on HFE (Hsa)
- mr1l (major histocompatibility complex, class I-related like): implicated via orthology, IEA based on HFE (Hsa)
- mhc1-uba16.3 (major histocompatibility complex, class 1, UB alpha chain, subfamily 16, member 3): implicated via orthology, IEA based on HFE (Hsa)
- mhc1-uba2.2 (major histocompatibility complex, class 1, UB alpha chain, subfamily 2, member 2): implicated via orthology, IEA based on HFE (Hsa)
- gstm1 (glutathione S-transferase mu 1): implicated via orthology, IEA based on GSTM1 (Hsa)
- alad (aminolevulinate dehydratase): implicated via orthology, IEA based on ALAD (Hsa)
- azgp1 (provisional) (alpha-2-glycoprotein 1, zinc-binding (provisional)): implicated via orthology, IEA based on HFE (Hsa)
- mhc1-uba1.2 (major histocompatibility complex, class 1, UB alpha chain, subfamily 1, member 2): implicated via orthology, IEA based on HFE (Hsa)
- mhc1-uba16.2 (major histocompatibility complex, class 1, UB alpha chain, subfamily 16 member 2): implicated via orthology, IEA based on HFE (Hsa)
- mhc1-uba14 (major histocompatibility complex, class 1, UB alpha chain, subfamily 14): implicated via orthology, IEA based on HFE (Hsa)
- cyp1a1 (cytochrome P450 family 1 subfamily A member 1): implicated via orthology, IEA based on CYP1A1 (Hsa), CYP1A2 (Hsa)
- mhc1-uba16 (major histocompatibility complex, class 1, UB alpha chain, subfamily 16, member 1): implicated via orthology, IEA based on HFE (Hsa)
- mhc1-uba7.2 (major histocompatibility complex, class 1, UB alpha chain, subfamily 7, member 2): implicated via orthology, IEA based on HFE (Hsa)
